Organism: Mus musculus
Source: Gene Ontology annotations
Aspect: cellular component
Evidence codes: IBA biological aspect of ancestor; IDA direct assay; IEA electronic annotation; ISO sequence orthology

Genes annotated directly (2):
- Itgav: part of, IDA PMID:24681597; IEA; ISO
- Itgb6: part of, IDA PMID:24681597; IBA; IEA; ISO

GO term: integrin alphav-beta6 complex
An integrin complex that comprises one alphav subunit and one beta6 subunit.
Identifier: GO:0034685
Synonyms: alphav-beta6 integrin complex
Parent terms: is a integrin complex
